Organism: Homo sapiens
Source: DGIdb

Targets (35):
- ALDH1A1 (aldehyde dehydrogenase 1 family member A1): DTC
- ATXN2 (ataxin 2): DTC
- BAZ2B (bromodomain adjacent to zinc finger domain 2B): DTC
- CASP6 (caspase 6): DTC
- CBX1 (chromobox 1): DTC
- EHMT2 (euchromatic histone lysine methyltransferase 2): DTC
- FEN1 (flap structure-specific endonuclease 1): DTC
- GAPDH (glyceraldehyde-3-phosphate dehydrogenase): DTC
- GLS (glutaminase): DTC
- GNAS (GNAS complex locus): DTC
- HSP90AA1 (heat shock protein 90 alpha family class A member 1): DTC
- HTT (huntingtin): DTC
- IDH1 (isocitrate dehydrogenase (NADP(+)) 1): DTC
- KAT2A (lysine acetyltransferase 2A): DTC
- KDM4A (lysine demethylase 4A): DTC
- LHCGR (luteinizing hormone/choriogonadotropin receptor): DTC
- MAPK1 (mitogen-activated protein kinase 1): DTC
- MAPT (microtubule associated protein tau): DTC
- NSD2 (nuclear receptor binding SET domain protein 2): DTC
- PLK1 (polo like kinase 1): DTC
- POLB (DNA polymerase beta): DTC
- POLH (DNA polymerase eta): DTC
- POLI (DNA polymerase iota): DTC
- POLK (DNA polymerase kappa): DTC
- RAPGEF3 (Rap guanine nucleotide exchange factor 3): DTC
- RAPGEF4 (Rap guanine nucleotide exchange factor 4): DTC
- RECQL (RecQ like helicase): DTC
- SMAD3 (SMAD family member 3): DTC
- SNCA (synuclein alpha): DTC
- TLR9 (toll like receptor 9): DTC
- TSG101 (tumor susceptibility 101): DTC
- TSHR (thyroid stimulating hormone receptor): DTC
- VDR (vitamin D receptor): DTC
- WEE1 (WEE1 G2 checkpoint kinase): DTC
- WRN (WRN RecQ like helicase): DTC

Compound: NSC-228155
